# Rad51B-Rad51C-Rad51D-XRCC2 complex

Organism: Sus scrofa
Source: Gene Ontology annotations
Aspect: cellular component
Evidence codes: IBA biological aspect of ancestor; IEA electronic annotation

A DNA recombinase mediator complex that contains the Rad51 paralogs RAD51B, RAD51C, RAD51D, and XRCC2, or orthologs thereof.

Genes annotated directly (4):
- RFFL (ring finger and FYVE like domain containing E3 ubiquitin protein ligase): part of, IBA; IEA
- RAD51B (RAD51 paralog B): part of, IEA
- RAD51C (RAD51 paralog C): part of, IBA; IEA
- XRCC2 (X-ray repair cross complementing 2): part of, IEA; IBA

Identifier: GO:0033063
Synonyms: BCDX2 complex
Parent terms: is a DNA recombinase mediator complex; is a nuclear protein-containing complex
